Organism: Mus musculus
Source: miEAA, miRTarBase mature

microRNAs (3):
- mmu-miR-298-5p
- mmu-miR-5110
- mmu-miR-709

microRNA set: A430033K04Rik
